Organism: Homo sapiens
Source: Enrichr library Jensen DISEASES
Set type: genes associated with a disease
Resource: http://diseases.jensenlab.org/

Genes (10):
ACAD8, DHCR24, DHCR7, EBP, KCNMA1, MSMO1, SC5D, SCAP, SHH, STS

Gene list: Smith-Lemli-Opitz syndrome
